Organism: Homo sapiens
Source: Gene Ontology annotations
Aspect: molecular function
Evidence codes: IDA direct assay; IEA electronic annotation

Genes annotated directly (2):
- MCHR1: enables, IDA (has input GNAQ) PMID:10421367; IDA (has input GNAQ) PMID:15340116; IDA PMID:38710677; IDA PMID:39616153; 1 more
- MCHR2: enables, IDA PMID:38710677

GO term: melanin-concentrating hormone receptor activity
Combining with the cyclic peptide hormone melanin-concentrating hormone to initiate a change in cell activity.
Identifier: GO:0030273
Synonyms: MCH receptor
Parent terms: is a G protein-coupled receptor activity; is a protein-hormone receptor activity
